# negative regulation of double-strand break repair

Organism: Homo sapiens
Source: miEAA, miRPathDB GO Biological process mature

microRNAs (5):
- hsa-miR-16-1-3p
- hsa-miR-214-3p
- hsa-miR-361-5p
- hsa-miR-425-3p
- hsa-miR-543
